Organism: Homo sapiens
Source: Harmonizome dataset HMDB Metabolites of Enzymes
Set type: metabolite
Association: protein-metabolite associations by manual literature curation
Measurement: association by literature curation

Genes (34):
- PNPLA4 (patatin like domain 4, phospholipase and triacylglycerol lipase)
- PNLIPRP2 (pancreatic lipase related protein 2 (gene/pseudogene))
- P4HB (prolyl 4-hydroxylase subunit beta)
- LIPA (lipase A, lysosomal acid type)
- CD36 (CD36 molecule (CD36 blood group))
- SLC27A1 (solute carrier family 27 member 1)
- APOE (apolipoprotein E)
- LIPG (lipase G, endothelial type)
- CPT2 (carnitine palmitoyltransferase 2)
- APOB (apolipoprotein B)
- DGAT1 (diacylglycerol O-acyltransferase 1)
- CES1 (carboxylesterase 1)
- MOGAT3 (monoacylglycerol O-acyltransferase 3)
- CETP (cholesteryl ester transfer protein)
- MTTP (microsomal triglyceride transfer protein)
- PNLIPRP1 (pancreatic lipase related protein 1)
- PNLIP (pancreatic lipase)
- LIPE (lipase E, hormone sensitive type)
- CEL (carboxyl ester lipase)
- MOGAT1 (monoacylglycerol O-acyltransferase 1)
- APOA4 (apolipoprotein A4)
- PLB1 (phospholipase B1)
- CPT1B (carnitine palmitoyltransferase 1B)
- APOA1 (apolipoprotein A1)
- DGAT2 (diacylglycerol O-acyltransferase 2)
- APOA5 (apolipoprotein A5)
- LIPF (lipase F, gastric type)
- MOGAT2 (monoacylglycerol O-acyltransferase 2)
- LPL (lipoprotein lipase)
- PNPLA3 (patatin like domain 3, 1-acylglycerol-3-phosphate O-acyltransferase)
- LIPC (lipase C, hepatic type)
- CPT1A (carnitine palmitoyltransferase 1A)
- APOC3 (apolipoprotein C3)
- MGLL (monoglyceride lipase)

Gene list: TG(20:1(11Z)/24:1(15Z)/20:3(5Z,8Z,11Z))
Link: http://www.hmdb.ca/metabolites/HMDB50567
